Compound: nicotinic acid
Species: Homo sapiens
Database: DSigDB
Evidence: ChEMBL activity

Targets (5):
- CYP1A2 (cytochrome P450 family 1 subfamily A member 2)
- CYP2C19 (cytochrome P450 family 2 subfamily C member 19)
- CYP2C9 (cytochrome P450 family 2 subfamily C member 9)
- CYP2D6 (cytochrome P450 family 2 subfamily D member 6 (gene/pseudogene))
- CYP3A4 (cytochrome P450 family 3 subfamily A member 4)
